Organism: Homo sapiens
Source: DrugCentral

Targets (4):
- CHRM1 (cholinergic receptor muscarinic 1): gpcr
- CHRM2 (cholinergic receptor muscarinic 2): antagonist; mechanism of action; gpcr
- CHRM3 (cholinergic receptor muscarinic 3): antagonist; mechanism of action; gpcr
- CHRM5 (cholinergic receptor muscarinic 5): gpcr

Compound: trospium
